MMP2
Homo sapiens, Harmonizome dataset Pathway Commons Protein-Protein Interactions

matrix metallopeptidase 2. This gene is a member of the matrix metalloproteinase (MMP) gene family, that are zinc-dependent enzymes capable of cleaving components of the extracellular matrix and molecules involved in signal transduction. The protein encoded by this gene is a gelatinase A, type IV collagenase, that contains three fibronectin type II repeats in its catalytic site that allow binding of denatured type IV and V collagen and elastin. Unlike most MMP family members, activation of this protein can occur on the cell membrane. This enzyme can be activated extracellularly by proteases, or, intracellulary by its S-glutathiolation with no requirement for proteolytical removal of the pro-domain. This protein is thought to be involved in multiple pathways including roles in the nervous system, endometrial menstrual breakdown, regulation of vascularization, and metastasis. Mutations in this gene have been associated with Winchester syndrome and Nodulosis-Arthropathy-Osteolysis (NAO) syndrome. Alternative splicing results in multiple transcript variants encoding different isoforms. [provided by RefSeq, Oct 2014] (NCBI Entrez Gene Database, 4313)

Link: http://www.ncbi.nlm.nih.gov/gene/4313
Set type: interacting protein
Association: protein-protein associations from low-throughput or high-throughput protein-protein interaction data
Measurement: association by data aggregation

Genes (353):
A2M, ACAN, ACTA2, ACTB, ACTBL2, AHCY, AHSA1, AIFM1, ALB, ALDH1B1, ALDOA, AMPD1, ANAPC1, ANGPT1, ANGPT4, AP2B1, ATG3, ATG4B, ATG7, ATP5F1A, ATP5F1B, BACE1, BAG4, BCAN, BUB3,
C1QBP, CAD, CAND1, CAPN3, CAPZB, CARM1, CCL7, CCT2, CCT3, CCT6A, CCT7, CDH1, CDH3, CLDN1, CLINT1, CLPB, CLTC, CLTCL1, COL18A1, COL1A1, COL6A3, COL7A1, CORO1C, CPAP, CSTA,
CTPS1, CUL1, CUL9, CXCL12, DAP3, DAZAP1, DCN, DDX1, DDX17, DDX3X, DDX41, DDX5, DGAT2L7P, DHX8, DHX9, DLAT, DMWD, DNAJA2, DNAJC10, DOK1, DPP3, DSG1, DSP, DYNC1H1, DYNC1LI1,
EEF1A1, EEF1A2, EEF1B2, EEF1D, EEF1G, EEF2, EFNB1, EFNB2, EFNB3, ELAVL1, ENO1, EPHB1, EPHB2, EPHB3, EPHB4, EPHB6, EWSR1, FAM91A1, FASN, FGFR1, FLG, FLG2, FLNB, FLNC, FOXK1,
FOXK2, FUS, FYCO1, GAPDH, GFAP, GGH, GLO1, GMPS, GPI, GSTP1, H1-2, HADHA, HAPLN1, HBEGF, HERC2, HNRNPA0, HNRNPA1, HNRNPA2B1, HNRNPA3, HNRNPAB, HNRNPC, HNRNPCL1, HNRNPD, HNRNPDL, HNRNPF,
HNRNPH1, HNRNPH2, HNRNPH3, HNRNPK, HNRNPL, HNRNPM, HNRNPR, HNRNPU, HNRNPUL1, HSD17B10, HSP90AA1, HSP90AB1, HSP90AB2P, HSPA1B, HSPA1L, HSPA4, HSPA4L, HSPA5, HSPA6, HSPA7, HSPA8, HSPA9, HSPB1, HSPD1, HSPH1,
HUWE1, IARS1, IGF1, IGF2, IGF2BP1, IGFALS, IGFBP3, IL1B, ILF2, ILF3, IQSEC1, ITGA5, ITGAV, ITGB1, JUP, KCNH2, KEAP1, KISS1, KLHL12, KRT1, KRT10, KRT13, KRT14, KRT16, KRT2,
KRT24, KRT5, KRT71, KRT75, KRT76, KRT77, KRT78, KRT9, KYAT3, LAMA3, LAMB3, LAMC2, LCN2, LGALS3, LGALS3BP, LRRC47, LUC7L2, MAP1A, MAP1B, MAP1LC3B, MAP1S, MATR3, MCM3, MIF, MMP1,
MMP14, MMP16, MMP17, MMP25, MMP7, MMP9, NFKB1, NIPSNAP2, NPM1, NUCLEOLIN, NUDT1, NUDT21, NUP160, NUP210, NUP88, OSBPL10, PAICS, PAIP1, PCMT1, PCNA, PDCD6, PDHB, PDIA6, PDXK, PEF1,
PFN1, PGAM5, PHB1, PHB2, PHGDH, PHLPP1, PHLPP2, PKM, PLEC, PPIA, PPP1CC, PPP2R1A, PRDX1, PRDX2, PRDX3, PRKCA, PRKCI, PRKDC, PRPF8, PTBP1, PZP, RAD51AP1, RANBP2, RASSF5, RBM39,
RBMX, RBMXL2, RCBTB1, RPL11, RPL12, RPL21, RPL22, RPL23A, RPL38, RPL4, RPL8, RPLP0, RPLP1, RPLP2, RPS14, RPS20, RPS3, RPS4X, RPS8, RPTN, RTCB, RUVBL2, SAFB, SAFB2, SAMHD1,
SAP18, SCUBE3, SDF4, SEC23A, SEC24C, SERBP1, SFPQ, SHMT1, SLC16A1, SLC25A13, SLC25A5, SLC25A6, SNRPB, SNRPC, SNRPD1, SNRPD3, SNRPE, SPOCK1, SPTAN1, SPTBN1, SQSTM1, SRC, SRRM2, SRSF1, SRSF7,
SSB, SSBP1, STK3, STK4, SYNCRIP, TAF15, TCP1, TEK, TFG, TGFB1, TGM3, THBS1, THBS2, TIA1, TIAL1, TIMM50, TIMP1, TIMP2, TIMP3, TIMP4, TMEM160, TNRC6B, TPM1, TRA2A, TRAP1,
TRIM21, TRIM28, TTN, TUBA1C, TUBA4A, TUBB, TUBB1, TUBB2A, TUBB4B, TUFM, TXN, U2AF2, UBA52, UCHL5, USP12, USP39, VIM, WDR20, WDR48, WRNIP1, XPNPEP3, XRCC5, XRCC6, YAE1, YBX3,
ZC3H18, ZNF207, ZNF326
